regulation of mitochondrial DNA metabolic process
Macaca mulatta, Gene Ontology annotations

Any process that modulates the frequency, rate or extent of mitochondrial DNA metabolic process.

Identifier: GO:1901858
Synonyms: regulation of mitochondrial DNA metabolism; regulation of mtDNA metabolic process; regulation of mtDNA metabolism
Parent terms: is a regulation of DNA metabolic process
Regulates: regulates mitochondrial DNA metabolic process
Child terms with annotated genes: regulation of mitochondrial DNA replication (3); negative regulation of mitochondrial DNA metabolic process (1); positive regulation of mitochondrial DNA metabolic process (1)
Aspect: biological process
Evidence codes: IEA electronic annotation

Genes annotated directly (1):
- STOX1 (storkhead box 1): involved in, IEA

Further genes annotated to more specific terms (3):
SSBP1, METTL4, LIG3
